Organism: Mus musculus
Source: DIANA-TarBase v9

Targets supported by HITS-CLIP (3):
Crybg1, Ormdl3, Smc2

microRNA: mmu-miR-6385
